Organism: Mus musculus (genes given as human orthologs)
Source: Harmonizome dataset MPO Gene-Phenotype Associations
Set type: phenotype
Association: gene-phenotype associations from phenotyping studies of knockout mice
Measurement: association by various assays depending on phenotype

Genes (40):
ACAN, ALG10, ATOH1, ATP2B2, CDH23, CDKN2D, CLDN9, CLRN1, COL11A1, CYS1, FGF20, FGFR1, GFI1, GSDME, HR, IGF1R, JAG1, KCNQ1, LAMA2, LOC102723475, MIR96, MYO15A, MYO3A, MYO7A, NAGLU,
POU4F3, SIX1, SLC12A2, SLC12A7, SLC17A8, SLC26A4, SLC26A5, SOX2, SRRM4, THRB, TMPRSS3, TSHR, USH1G, USH2A, WHRN

Gene list: decreased cochlear hair cell number
decreased number of the sensory epithelial cells of the cochlea, which are normally in synaptic contact with the auditory nerve (Mammalian Phenotype Ontology, MP_0004408)
Link: http://www.informatics.jax.org/searches/Phat.cgi?id=MP:0004408
